Organism: Homo sapiens
Source: Probes & Drugs

Targets (8):
- ALDH1A1 (aldehyde dehydrogenase 1 family member A1): biochemical pActivity 6.0
- CYP1A2 (cytochrome P450 family 1 subfamily A member 2): biochemical pActivity 4.5
- CYP2C19 (cytochrome P450 family 2 subfamily C member 19): biochemical pActivity 5.6
- CYP2C9 (cytochrome P450 family 2 subfamily C member 9): biochemical pActivity 4.4
- CYP2D6 (cytochrome P450 family 2 subfamily D member 6 (gene/pseudogene)): biochemical pActivity 8.2
- CYP3A4 (cytochrome P450 family 3 subfamily A member 4): biochemical pActivity 4.5
- TP53 (tumor protein p53): biochemical pActivity 4.8
- TSHR (thyroid stimulating hormone receptor): biochemical pActivity 4.5

Compound: L-693,403 maleate
